# MP_INCREASED_ALCOHOL_CONSUMPTION

Organism: Mus musculus
Source: MSigDB 2026.2.Mm, Mammalian Phenotype Ontology

greater than normal consumption of alcohol

Members (15):
- Alk (anaplastic lymphoma kinase)
- Ccl2 (C-C motif chemokine ligand 2)
- Ccr2 (C-C motif chemokine receptor 2)
- Ccr5 (C-C motif chemokine receptor 5)
- Eps8 (EGFR pathway substrate 8)
- Faah (fatty acid amide hydrolase)
- Grin1 (glutamate receptor, ionotropic, NMDA1 (zeta 1))
- Nos1 (nitric oxide synthase 1, neuronal)
- Npy1r (neuropeptide Y receptor Y1)
- Pomc (pro-opiomelanocortin-alpha)
- Slc29a1 (solute carrier family 29 (nucleoside transporters), member 1)
- Slc6a1 (solute carrier family 6 (neurotransmitter transporter, GABA), member 1)
- Taok2 (TAO kinase 2)
- Trpv1 (transient receptor potential cation channel, subfamily V, member 1)
- Unc79 (unc-79 homolog)

Exact source: MP:0003545
